# mir-4659

Organism: Homo sapiens
Source: miEAA, miRBase Family precursor

microRNAs (2):
hsa-mir-4659a, hsa-mir-4659b
